Organism: Homo sapiens
Source: Harmonizome dataset NURSA Protein Complexes
Set type: protein complex
Association: protein-protein complex associations by identification of protein in complex recovered using IP-MS
Measurement: protein complex by immuno-precipitation followed by mass spectrometry

Genes (486):
ABHD14B, ABRAXAS2, ACACA, ACTB, ACTC1, ACTG1, ACTG2, ACTL6A, AHNAK, AHSA1, ALDOA, ANAPC7, ANLN, ANXA11, ANXA2, ANXA7, AP1B1, AP1G1, AP2B1, API5, ARAF, ARCN1, ARFGAP2, ARFGEF2, ARHGAP1,
ARHGAP6, ARHGEF2, ARMC6, ATG3, ATP6V1A, ATP6V1B2, ATP6V1D, ATP6V1H, ATXN10, AZGP1, BABAM1, BABAM2, BAG6, BRAT1, BRCC3, C4B, CACYBP, CAD, CALML5, CAND1, CAPG, CARM1, CBR1, CCAR2, CCNB1,
CCT2, CCT3, CCT4, CCT5, CCT6A, CCT7, CCT8, CDC123, CEP104, CHTF18, CIP2A, CKAP5, CLASP1, CLTC, CMIP, CNOT1, CNOT12, COASY, COPA, COPB1, COPG1, COPG2, COPS4, CPS1, CSE1L,
CSTA, CTNND1, CTPS1, CUL4A, CUL4B, DAB2, DARS1, DCD, DCTN1, DDB1, DDX17, DDX19A, DDX19B, DDX21, DDX39A, DDX3X, DDX3Y, DDX46, DDX5, DIAPH1, DIDO1, DIS3, DNAAF5, DNAJA1, DNM1L,
DNM2, DNM3, DRG1, DSG1, DSP, DYNC1H1, ECPAS, EEF1A1, EEF1A2, EEF1G, EFHD2, EHD1, EIF3E, EIF3F, EIF3L, EIF4A1, EIF4A2, EIF4A3, EIF4G1, ELAVL1, EPB41L2, EPRS1, EXOC4, FAF1, FANCI,
FASN, FEN1, FHL3, FLG2, FLII, FLNA, FMNL1, FREM2, GAPDH, GAPVD1, GATAD2A, GATAD2B, GBF1, GCLM, GCN1, GLYR1, GMPS, GOPC, GPS1, GSDME, GTF2I, GTF3C1, GTF3C3, H2AC18, H2AC7,
H2AZ2, H2BC13, HAT1, HCFC1, HDAC1, HDLBP, HEATR1, HLTF, HNRNPH1, HNRNPK, HNRNPL, HNRNPLL, HNRNPM, HNRNPU, HRNR, HSP90AA1, HSP90AB1, HSP90B1, HSPA1A, HSPA1B, HSPA1L, HSPA2, HSPA5, HSPA6, HSPA8,
HSPA9, HSPB1, HSPBP1, HSPD1, HUWE1, IARS1, ILF3, IPO4, IPO5, IPO7, IPO8, IPO9, IQGAP1, IQGAP3, IRAK4, JUP, KARS1, KDM5C, KHDRBS1, KIF11, KIF14, KIF20A, KIF22, KIF23, KIF2C,
KIF3B, KIFC1, KLF5, KLHL11, KPNA1, KPNA2, KPNA6, KPNB1, LARS1, LCN1, LDB1, LDHA, LMNA, LOC100130283, LRRC40, MAD1L1, MAGED2, MAP2K1, MAP2K2, MAPRE1, MARS1, MATR3, MCM3, MCM7, MKI67,
MMS19, MOB1B, MON2, MSH2, MSH6, MTA2, MTHFD1, MYH9, MYL6, MYO1E, NACA, NACC1, NBEAL2, NBN, NCAPD3, NCAPG, NCAPH, NCBP1, NDRG1, NDRG3, NEK7, NELFB, NFKB2, NFRKB, NIBAN2,
NONO, NOP2, NPEPPS, NPM1, NSUN2, NSUN5, NUBP1, NUBP2, NUDC, NUMA1, NUP107, NUP133, NUP153, NUP155, NUP160, NUP205, NUP93, NUP98, OTUD6B, OXSR1, PABPC4, PACS1, PACS2, PAK2, PARP1,
PCBP1, PCBP2, PCBP3, PCMT1, PCMTD1, PDCD10, PDCD4, PDCD6IP, PDS5A, PDXDC1, PFKP, PHF8, PHGDH, PIAS1, PKM, PKN1, PKP3, PLA2G4A, PLEC, PLIN2, PLIN3, PLPPR4, POLD1, POLD2, POLDIP3,
POLR1C, POLR1E, POLR2E, POLR3C, PPFIA1, PRC1, PRDX1, PRDX6, PRKAA1, PRKAR2A, PRKDC, PRPF8, PRPH, PSMB2, PSMC2, PSMC3, PSMC5, PSMC6, PSMD1, PSMD14, PSMD2, PSMD3, PSMD4, PSMD5, PSMD7,
PSME1, PSME3, PTBP1, PTBP2, PTMA, PUF60, RAB11A, RAB1B, RAB3GAP2, RAB5C, RAB6A, RABGAP1, RACGAP1, RAD21, RAN, RANBP2, RANGAP1, RARS1, RAVER1, RBBP4, RBBP7, RBM14, RBM39, RFC1, RFC2,
RFC3, RFC4, RFC5, RIC8A, RIF1, RIPOR1, RNH1, RPA1, RPA2, RPL7, RPLP0, RPRD2, RPS27A, RPS4X, RPS6KA3, RPS8, RRM2, RUFY1, RUVBL1, RUVBL2, SCRIB, SCYL1, SCYL2, SEC16A, SEPTIN2,
SEPTIN9, SF3B1, SFPQ, SH3GL1, SHC1, SHMT2, SHOC2, SMARCA5, SMARCC2, SMARCE1, SMC1A, SMC2, SMC3, SMC4, SMCHD1, SND1, SNRNP200, SNRPA1, SNU13, SNX1, SNX6, SP1, SPART, SPATA17, SPATS2,
SPR, SPTAN1, SPTBN1, SQSTM1, SRRT, SSBP3, SSBP4, STAG2, STAT3, STXBP2, SUGT1, SYMPK, TARDBP, TBC1D15, TBC1D20, TBC1D4, TCOF1, TCP1, TKT, TLE3, TLN1, TMPO, TNKS, TNPO1, TNPO3,
TOP1, TOP2A, TOP2B, TP53BP2, TPR, TPX2, TRIM28, TRIP13, TTC27, TTC38, TTC4, TTI1, TTN, TUBA1B, TUBA1C, TUBA3E, TUBA4A, TUBB, TUBB2A, TUBB3, TUBB4B, TUBB6, TUBG1, U2AF1, UBA1,
UBA5, UBA52, UBE2K, UBE2M, UBE2S, UBQLN1, UBR5, UCHL5, UGP2, UIMC1, UMPS, UNC45A, USO1, USP24, VARS1, VAT1, VCL, VIM, VPS53, WAPL, WDHD1, WDR37, WDR81, WDR91, WNK1,
WRNIP1, XPO1, XPO4, XRCC5, XRCC6, YKT6, YWHAB, YWHAE, YWHAG, YWHAQ, ZC3HC1

Gene list: BL5398 (FAM175B)
